HOMEZ (homeobox and leucine zipper encoding)
Homo sapiens, ChEA3 tissue library, prostate

Content: genes co-expressed with the factor in samples of this tissue

Co-expressed genes (300):
UBE3B, NKX1-2, TRAFD1, ZNF132, AL133244.1, ZFHX2, MTCO1P42, MTRNR2L6, F11R, LHX5, JPH3, IST1, DCAKD, HTR7P1, IRF6, H3C8, WNT3A, H2BC27P, AIG1, KDM5B, SLC6A2, MTRNR2L4, RAB5B, MTRNR2L8, NPBWR1,
TINF2, SLCO3A1, ATXN1L, CTSH, ZNF764, UPK2, H3C12, RP5-961K14.1, GATC, FAM222B, LIMK2, H1-1, USP30, SDR42E1, GMPR2, TNK1, ZNF597, PLEKHG6, GNA15, RP11-259P6.3, ARMH3, WWP2, MTRNR2L1, ZNF488, DCTN5,
MAP3K9, BRAP, DENND1B, RPS2P39, VPS4A, SLITRK3, CDH3, ZNF134, DOK4, TULP4, H2BC10, NGB, CYFIP1, ESRP2, CSRNP2, NTS, MTRNR2L12, DHX8, CTNND1, MVK, ZNF416, SUSD6, ZBTB39, PKP2, VWA8,
RPS20P31, C2CD4C, JMJD7, CNN2P4, LRIG3, BORCS7-ASMT, RP11-266L9.6, TRPV4, EBI3, KHNYN, RP11-775L16.1, KCNMB4, NOP9, KLK10, ZIK1, CHP1, FOXF2, ZNF676, TTC9, H2BC6, TSPAN14, TMPRSS13, AP1G1, MAFA, TRIM21,
MTRNR2L10, ZBTB34, KHDC1L, N4BP1, DUSP16, ZNF263, ZBTB43, RP11-274J7.3, TMEM170A, RETREG3, TIMCCP1, ZFP28, LHPP, NUP93, MEX3C, STON2, SUDS3, MMP16, RAB25, ULBP2, THRB, AC023283.1, EFNB2, ASB9P1, CDH1,
GID4, TMBIM1, PLET1, LUZP2, RP11-114M5.1, NRG1, VIPAS39, DHRS4L1, KICS2, LPAR5, CSMD1, GLUL, CTDSP2, WNT10A, SCAMP2, ARHGAP20, ELF1, ASS1, RP11-697E2.6, LDAF1, ATPAF2, DCAF11, PEDS1, FRS2, RPL12P38,
OR51A9P, HAUS4, PRH2, ELOVL6, SMARCE1P1, CHD8, MTRNR2L3, RPL7AP2, ZNF821, MARVELD2, PGAP4, RINL, PCNPP1, EIF4BP5, CTD-3020H12.3, OCLN, COG8, SPATA16, SCML2P2, RP11-295B17.6, AMBRA1, PPP1R26P1, DSEL, ADGRG6, TRIM29,
RP11-1275J23.3, ZSCAN32, AP3S2, AFAP1L2, LRRC8A, RP11-382A20.3, SRMP2, RPL17P40, RP11-436J20.1, C1orf116, IRX5, SLC41A2, RP11-616K22.1, TTLL13, MAP2K5, PCSK9, HSD17B1, ST6GALNAC2, PPP1R10, KNOP1P2, SIRT4, MEAK7, UTP14C, HNRNPA1P45, ZMYND19P1,
SYK, MARVELD3, FHIP1A, CNN2, SNAI3, RP11-71C5.2, TINAGL1, ETFBKMT, RP11-288K12.1, TRAF6, MAST4, ZNF253, CXCL16, ZDHHC7, TMED4, USP9Y, RP11-340C20.3, SLC12A6, FAM186B, PIP4K2C, CLEC16A, CILP2, VEZT, KCTD10, CYCSP2,
FSTL3, MARCHF9, H4C13, VTA1, RP11-1166P10.1, RP11-589M4.4, FBXW8, VGLL1, C11orf65, NDUFB8P1, GPR84, PTGDR, C6orf132, TMEM117, FKBP1AP2, PCSK6, MANEA, RIMS1, RAET1L, TEX22, TULP3, CTD-3138B18.4, ABHD4, RPL21P109, ERP29,
DRC2, KRABD2, H2BP1, PTGFRN, GPRC5D, CD2BP2, SLC48A1, CYCSP38, BCAT2, RP11-819M15.1, CBLN3, SSH3, TSPAN31, PTPN13, RNF111, STAP2, LCMT1, EDAR, RP11-349G13.3, DGKH, RP11-295D4.7, RP11-75L1.2, MTND5P33, MTRNR2L13, DTX1,
RP11-578F21.1, RP3-405J10.5, SNX19, RP11-647O20.1, ZNRF1, SUFU, FLT3, DHRSX, ACVR1B, RP11-17E4.1, CCDC187, WDR72, TAFA2, RNF214, VPS4B, RNF31, KLK7, ARF1P2, RP11-793H13.12, KPNA6, RAB2B, MYO6, PCDH11Y, LAYN, KCTD4
